# maternal mRNA clearance

Organism: Drosophila melanogaster
Source: Gene Ontology annotations
Aspect: biological process
Evidence codes: IDA direct assay; IMP mutant phenotype

The chemical reactions and pathways resulting in the clearance of maternal mRNA transcripts from the zygote as part of the maternal-to-zygote transition in gene expression.

Genes annotated directly (4):
- me31B (maternal expression at 31B): involved in, IDA PMID:28875934
- zld (zelda): involved in, IDA PMID:18931655; IDA PMID:24764079; IDA PMID:29261646
- twin (twin): involved in, IMP PMID:26257181
- aub (aubergine): involved in, IMP PMID:26257181

Identifier: GO:0141065
Synonyms: maternal mRNA degradation; maternal transcript clearance; maternal transcript degradation
Parent terms: is a mRNA catabolic process; part of maternal-to-zygotic transition of gene expression
